Organism: Homo sapiens
Source: Enrichr library PFOCR Pathways 2023
Set type: genes read from a pathway figure of a published paper
Resource: https://pfocr.wikipathways.org/

Genes (9):
ATM, ATR, ATRIP, BAX, CDC25A, CDC25C, CDK1, CDK2, CDK4

Set: PMC4092857 F3
Study: PMC4092857
